Set: Ganglioside GM1 (d18:1/24:1(15Z))
Species: Homo sapiens
Database: Harmonizome dataset HMDB Metabolites of Enzymes
Link: http://www.hmdb.ca/metabolites/HMDB04859
Set type: metabolite
Association: protein-metabolite associations by manual literature curation
Measurement: association by literature curation

Genes (50):
B3GALT4, B3GALT5, B3GNT5, CD1A, CD1B, CD1C, CD1D, CD1E, CPTP, GBA2, GBGT1, GLB1, GLTP, GLTPD2, GM2A, GPAA1, LBP, LCT, NEU1, NEU2, NEU3, NEU4, NPC2, PIGA, PIGB,
PIGC, PIGF, PIGG, PIGH, PIGK, PIGL, PIGM, PIGN, PIGO, PIGP, PIGQ, PIGS, PIGT, PIGU, PIGV, PIGW, PIGX, PIGY, PIGZ, PLEKHA8, PLEKHA8P1, ST3GAL1, ST3GAL4, ST3GAL5, ST8SIA1
